peptidyl-lysine modification (GO:0018205)
Caenorhabditis elegans, WormEnrichr library GO Biological Process 2018

Set type: genes annotated to a Gene Ontology biological process

Genes (12):
ulp-2 ubc-9 ulp-4 ulp-1 aos-1 zhp-3 lias-1 uba-2 smo-1 gei-17 let-268 popl-5
